Organism: Homo sapiens
Source: GenCC gene-disease validity submissions

Genes (1):
- H3-3A (H3.3 histone A): definitive (autosomal dominant, ClinGen) PMID:14718166 PMID:23028350; definitive (autosomal dominant, Illumina) PMID:23028350 PMID:31942419; strong (autosomal dominant, G2P) PMID:31942419 PMID:33057194; strong (autosomal dominant, PanelApp Australia) PMID:31942419 PMID:33057194

Disease: Bryant-Li-Bhoj neurodevelopmental syndrome 1
Identifier: MONDO:0030606
